Gene set: meiotic DNA repair synthesis (GO:0000711)
Species: Drosophila melanogaster
Database: FlyEnrichr library GO Biological Process GeneRIF
Set type: genes linked to the term through PubMed papers that mention both

Genes (16):
Blm, Brca2, CycG, eIF1A, Fancm, grk, His3.3A, mei-41, Mlh1, mus81, pds5, Rad9, Set8, slx1, spn-B, tefu
